Organism: Schizosaccharomyces pombe
Source: Gene Ontology annotations
Aspect: cellular component
Evidence codes: IPI physical interaction

Genes annotated directly (3):
- ape2 (aminopeptidase Ape2): part of, IPI with nbr1 PMID:26365378
- lap2 (aminopeptidase Lap2): part of, IPI with nbr1 PMID:26365378
- nbr1 (protein Nbr1): part of, IPI with ape2 PMID:26365378

GO term: NVT complex
A protein complex that is capable of contributing to protein localization by the NVT pathway. In fission yeast, the Nvt complex consists of Ape2, Lap2 and Nbr1.
Identifier: GO:0061957
Parent terms: is a protein-containing complex
